# PD128108

Organism: Homo sapiens
Source: Probes & Drugs

Targets (5):
- AMPC: biochemical pActivity 4.35
- DCTPP1 (dCTP pyrophosphatase 1): biochemical pActivity 7.1
- KDM4E (lysine demethylase 4E): biochemical pActivity 4.55
- KMT2A (lysine methyltransferase 2A): biochemical pActivity 4.7
- MEN1 (menin 1): biochemical pActivity 4.7
